# sarcosinemia

Organism: Danio rerio
Source: Alliance of Genome Resources disease annotations
Evidence codes: IEA electronic annotation

An amino acid metabolic disorder characterized by increased concentrations of sarcosine in plasma and urine that has material basis in homozygous or compound heterozygous mutation in the SARDH gene on chromosome 9q34.2.

Associated genes (1):
- sardh (sarcosine dehydrogenase): implicated via orthology, IEA based on SARDH (Hsa)

Identifier: DOID:0112307
Synonyms: deficiency of sarcosin dehydrogenase complex; deficiency of sarcosine dehydrogenase complex; demethylation defect of N-methylglycine; hypersarcosinemia; SARCOS; SARCOSINE DEHYDROGENASE COMPLEX DEFICIENCY
Parent terms: is a autosomal recessive disease; is a mitochondrial metabolism disease; is a amino acid metabolic disorder
